# Vemurafenib

Organism: Homo sapiens
Source: DSigDB
Evidence: kinase inhibitor profiling, FDA panel

Targets (44):
- PDGFRA (platelet derived growth factor receptor alpha): 0.5% of control activity at 10uM
- MAP4K5 (mitogen-activated protein kinase kinase kinase kinase 5): 6.4% of control activity at 10uM
- TGFBR2 (transforming growth factor beta receptor 2): 2.5% of control activity at 10uM
- MAP2K4 (mitogen-activated protein kinase kinase 4): 5.0% of control activity at 10uM
- ABL1 (ABL proto-oncogene 1, non-receptor tyrosine kinase): 5.6% of control activity at 10uM; 4.4% of control activity at 10uM; 6.6% of control activity at 10uM
- SLK (STE20 like kinase): 1.4% of control activity at 10uM
- HCK (HCK proto-oncogene, Src family tyrosine kinase): 13.0% of control activity at 10uM
- EPHB6 (EPH receptor B6): 5.8% of control activity at 10uM
- FLT3 (fms related receptor tyrosine kinase 3): 7.2% of control activity at 10uM; 2.4% of control activity at 10uM
- AXL (AXL receptor tyrosine kinase): 8.4% of control activity at 10uM
- CSF1R (colony stimulating factor 1 receptor): 8.0% of control activity at 10uM
- SRMS (src-related kinase lacking C-terminal regulatory tyrosine and N-terminal myristylation sites): 0.1% of control activity at 10uM
- CAMK1 (calcium/calmodulin dependent protein kinase I): 14.0% of control activity at 10.00uM
- LCK (LCK proto-oncogene, Src family tyrosine kinase): 1.6% of control activity at 10uM
- STK4 (serine/threonine kinase 4): 11.0% of control activity at 10uM
- CDK19 (cyclin dependent kinase 19): 0.8% of control activity at 10uM
- DDR1 (discoidin domain receptor tyrosine kinase 1): 0.3% of control activity at 10uM
- PRKD1 (protein kinase D1): 8.2% of control activity at 10uM
- CDK8 (cyclin dependent kinase 8): 4.6% of control activity at 10uM
- SRC (SRC proto-oncogene, non-receptor tyrosine kinase): 3.4% of control activity at 10uM; 3.0% of control activity at 10.00uM
- PDGFRB (platelet derived growth factor receptor beta): 0.2% of control activity at 10uM
- FGR (FGR proto-oncogene, Src family tyrosine kinase): 9.2% of control activity at 10uM
- MAP2K1 (mitogen-activated protein kinase kinase 1): 10.0% of control activity at 10uM
- MAP2K2 (mitogen-activated protein kinase kinase 2): 5.4% of control activity at 10uM
- CSK (C-terminal Src kinase): 7.4% of control activity at 10uM
- PTK6 (protein tyrosine kinase 6): 0.8% of control activity at 10uM
- KIT (KIT proto-oncogene, receptor tyrosine kinase): 0.2% of control activity at 10uM; 0.1% of control activity at 10uM; 0.0% of control activity at 10uM
- STK3 (serine/threonine kinase 3): 1.9% of control activity at 10uM
- MAP3K20 (mitogen-activated protein kinase kinase kinase 20): 7.4% of control activity at 10uM
- STK36 (serine/threonine kinase 36): 4.6% of control activity at 10uM
- TNIK (TRAF2 and NCK interacting kinase): 15.0% of control activity at 10uM
- HUNK (hormonally up-regulated Neu-associated kinase): 9.1% of control activity at 10uM
- TNK2 (tyrosine kinase non receptor 2): 6.9% of control activity at 10uM
- RAF1 (Raf-1 proto-oncogene, serine/threonine kinase): 1.0% of control activity at 10uM
- MYLK4 (myosin light chain kinase family member 4): 0.5% of control activity at 10uM
- MINK1 (misshapen like kinase 1): 10.0% of control activity at 10.00uM
- FYN (FYN proto-oncogene, Src family tyrosine kinase): 9.1% of control activity at 10uM
- MAP2K5 (mitogen-activated protein kinase kinase 5): 0.2% of control activity at 10uM
- BRAF (B-Raf proto-oncogene, serine/threonine kinase): 0.0% of control activity at 10uM; 0.2% of control activity at 10uM
- SIK1 (salt inducible kinase 1): 2.8% of control activity at 10uM
- EIF2AK4 (eukaryotic translation initiation factor 2 alpha kinase 4): 0.6% of control activity at 10uM
- BLK (BLK proto-oncogene, Src family tyrosine kinase): 2.2% of control activity at 10uM
- PI4KB (phosphatidylinositol 4-kinase beta): 0.7% of control activity at 10uM
- RIPK2 (receptor interacting serine/threonine kinase 2): 4.3% of control activity at 10uM
